Organism: Homo sapiens
Source: DGIdb

Targets (4):
- TARDBP (TAR DNA binding protein): DTC
- NPC1 (NPC intracellular cholesterol transporter 1): DTC
- ATAD5 (ATPase family AAA domain containing 5): DTC
- RAB9A (RAB9A, member RAS oncogene family): DTC

Compound: 4'-HYDROXYPHENYL-BENZO[D]THIAZOLE
